Disease: Craniosynostosis, Type 1
Species: Homo sapiens
Database: DisGeNET, all sources
UMLS: C4551902
Class: Disease or Syndrome

Score 0.3 or more (16):
TWIST1, ERF, BMP2, EFNB1, EZH2, FGFR1, FGFR2, SMAD6, NELL1, TCF12, ZIC1, BBS9, IFT122, WDR35, ALX4, FREM1

Score below 0.1, mostly text-mined (2):
- F8 (coagulation factor VIII)
- SIRT1 (sirtuin 1)
